carnitine metabolic process
Homo sapiens, Harmonizome dataset GO Biological Process Annotations 2023

The chemical reactions and pathways involving carnitine (hydroxy-trimethyl aminobutyric acid), a compound that participates in the transfer of acyl groups across the inner mitochondrial membrane. (Gene Ontology, GO_0009437)

Link: http://amigo.geneontology.org/amigo/term/GO_0009437
Set type: biological process
Association: gene-biological process associations from curated gene annotations
Measurement: association by literature curation

Genes (10):
CPT1B, BBOX1, CPT1C, CRAT, ACADM, CPT1A, CROT, ACADL, CPT2, TMLHE
